# cellular response to oleic acid

Organism: Candida tropicalis MYA-3404
Source: Gene Ontology annotations
Aspect: biological process
Evidence codes: IEA electronic annotation

Any process that results in a change in state or activity of a cell (in terms of movement, secretion, enzyme production, gene expression, etc.) as a result of an oleic acid stimulus.

Genes annotated directly (1):
- SOK1 (Sok1p): acts upstream of or within, IEA

Identifier: GO:0071400
Synonyms: cellular response to oleate
Parent terms: is a response to oleic acid; is a cellular response to fatty acid
